Organism: Homo sapiens
Source: Enrichr library Jensen DISEASES Experimental 2025
Set type: genes associated with a disease
Resource: http://diseases.jensenlab.org/

Genes (154):
AGBL4, AKAP1, AMT, ARID5B, ASXL1, BAD, BANK1, BARHL2, BDNF, BLM, BNC1, BTBD18, BTN2A2, BTN3A1, BTN3A2, C20orf203, C3orf62, CADM2, CAMKMT, CATSPERZ, CCDC88B, CEP57, CHRNA2, CLU, CNNM2,
CNOT4, CTNNAL1, CTNND1, CTTNBP2, DPP4, DPYD, DRD2, EED, ELAVL4, ELOVL3, ENO4, EPB41, EPHX2, ERC2, ERCC8, ESRRA, FANCL, FBXL15, FES, FOXP2, FRRS1L, FURIN, GAPVD1, GBF1, GNAI2,
GNAT1, GPR137, H1-3, H2BC10, H2BC9, H3C6, H3C7, H3C8, H4C6, H4C7, H4C8, HAX1, HDDC3, HDGFL3, HIKESHI, HSPA12A, HSPA5, HYAL3, IFRD2, KCNK4, KDM4A, LSM8, LSMEM2, LTAP1, MAGI2,
MAML2, MAML3, MAN2A2, MED19, METTL15, MSI2, MTMR2, NCAM1, NDUFAF2, NFKB2, NICN1, NOL4L, NT5C2, NUP210L, OPRD1, OTX2, PDE4B, PITX3, PLCB3, PLCL2, POU4F2, PPP6C, PRC1, PRDX5, PSD,
PTK2B, PTPRF, RABEPK, RBM5, RBM6, RCCD1, REV3L, RHOA, RPEL1, RPS6KA4, RTKN2, RUNX1T1, SCAI, SCARA3, SCOC, SELENOH, SEMA3B, SEMA3F, SEMA6D, SH3GL3, SHTN1, SIX2, SIX3, SLC38A3, SLC39A8,
SLC4A10, SLC60A2, SMIM15, SORL1, ST3GAL3, TANK, TCF20, TCTA, TENM2, TMEM170B, TMEM245, TMPRSS5, TMX2, TOX, TPM3, TRMT112, TTC29, UBAP2L, UNC45A, USP4, VAX1, VRK2, YTHDF2, ZBTB20, ZDHHC5,
ZNF184, ZNF391, ZNF804A, ZSWIM6

Gene set: HALLUCINOGEN DEPENDENCE
